Organism: Drosophila melanogaster
Source: Alliance of Genome Resources disease annotations
Evidence codes: IEA electronic annotation

Associated genes (2):
- CG7997 (uncharacterized protein): implicated via orthology, IEA based on NAGA (Hsa)
- CG5731 (uncharacterized protein): implicated via orthology, IEA based on NAGA (Hsa)

Disease: Kanzaki disease
A Schindler disease characterized by adult-onset of angiokeratoma corporis diffusum and mild intellectual impairment that has material basis in homozygous mutation in the gene encoding alpha-N-galactosaminidase (NAGA) on chromosome 22q13.
Identifier: DOID:0112319
Synonyms: alpha-N-acetylgalactosaminidase deficiency adult onset; Alpha-N-acetylgalactosaminidase deficiency type 2; alpha-N-Acetylgalactosaminidase Deficiency, Type II; NAGA deficiency type 2; NAGA Deficiency, Type II; Schindler disease, type 2
Parent terms: is a Schindler disease
